PE(22:4(7Z,10Z,13Z,16Z)/22:4(7Z,10Z,13Z,16Z))
Homo sapiens, Harmonizome dataset HMDB Metabolites of Enzymes

Link: http://www.hmdb.ca/metabolites/HMDB09602
Set type: metabolite
Association: protein-metabolite associations by manual literature curation
Measurement: association by literature curation

Genes (42):
- ABHD4 (abhydrolase domain containing 4, N-acyl phospholipase B)
- ATP10A (ATPase phospholipid transporting 10A (putative))
- ATP10B (ATPase phospholipid transporting 10B (putative))
- ATP10D (ATPase phospholipid transporting 10D (putative))
- ATP11A (ATPase phospholipid transporting 11A)
- ATP11B (ATPase phospholipid transporting 11B (putative))
- ATP11C (ATPase phospholipid transporting 11C (ATP11C blood group))
- ATP8A1 (ATPase phospholipid transporting 8A1)
- ATP8A2 (ATPase phospholipid transporting 8A2)
- ATP8B1 (ATPase phospholipid transporting 8B1)
- ATP8B2 (ATPase phospholipid transporting 8B2)
- ATP8B3 (ATPase phospholipid transporting 8B3)
- ATP8B4 (ATPase phospholipid transporting 8B4 (putative))
- ATP9A (ATPase phospholipid transporting 9A)
- CEPT1 (choline/ethanolamine phosphotransferase 1)
- NAPEPLD (N-acyl phosphatidylethanolamine phospholipase D)
- PEBP1 (phosphatidylethanolamine binding protein 1)
- PEBP4 (phosphatidylethanolamine binding protein 4)
- PEMT (phosphatidylethanolamine N-methyltransferase)
- PISD (phosphatidylserine decarboxylase)
- PLA2G10 (phospholipase A2 group X)
- PLA2G12B (phospholipase A2 group XIIB)
- PLA2G1B (phospholipase A2 group IB)
- PLA2G2D (phospholipase A2 group IID)
- PLA2G2E (phospholipase A2 group IIE)
- PLA2G2F (phospholipase A2 group IIF)
- PLA2G3 (phospholipase A2 group III)
- PLA2G4A (phospholipase A2 group IVA)
- PLA2G4B (phospholipase A2 group IVB)
- PLA2G5 (phospholipase A2 group V)
- PLA2G6 (phospholipase A2 group VI)
- PLD1 (phospholipase D1)
- PLD2 (phospholipase D2)
- PLD3 (phospholipase D family member 3)
- PLD4 (phospholipase D family member 4)
- PLSCR1 (phospholipid scramblase 1)
- PLSCR2 (phospholipid scramblase 2)
- PLSCR3 (phospholipid scramblase 3)
- PLSCR4 (phospholipid scramblase 4)
- PLSCR5 (phospholipid scramblase family member 5)
- PLTP (phospholipid transfer protein)
- SELENOI (selenoprotein I)
